Disease: congenital hypothyroidism
Species: Xenopus tropicalis
Database: Alliance of Genome Resources disease annotations
Description: A hypothyroidism that is present at birth.
Identifier: DOID:0050328
Synonyms: congenital myxedema; Cretinism; Endemic Cretinism; Fetal Iodine Deficiency Disorder
Parent terms: is a physical disorder; is a hypothyroidism; is a Dwarfism; is a Endocrine Bone Diseases
Child terms with annotated genes: neonatal diabetes mellitus with congenital hypothyroidism (1); familial thyroid dyshormonogenesis (11); Weaver syndrome (1); Congenital Nongoitrous Hypothyroidism (8)
Evidence codes: IEA electronic annotation

Associated genes (27):
- ghr (growth hormone receptor): marker via orthology, IEA based on Ghr (Rno)
- ngfr (nerve growth factor receptor): marker via orthology, IEA based on Ngfr (Rno)
- nefm (neurofilament medium chain): implicated via orthology, IEA based on Nefm (Rno)
- gh2 (growth hormone 2): marker via orthology, IEA based on Gh1 (Rno)
- nefl (neurofilament light chain): implicated via orthology, IEA based on Nefl (Rno)
- slc26a7 (solute carrier family 26 (anion exchanger), member 7): implicated via orthology, IEA based on Slc26a7 (Mmu)
- ppargc1a (PPARG coactivator 1 alpha): marker via orthology, IEA based on Ppargc1a (Rno)
- tpo (thyroid peroxidase): implicated via orthology, IEA based on TPO (Hsa), Tpo (Mmu), tpo (Dre)
- g6pd (glucose-6-phosphate dehydrogenase): marker via orthology, IEA based on G6pd (Rno)
- bglap (bone gamma-carboxyglutamate protein): implicated via orthology, IEA based on Bglap (Rno)
- pax8 (paired box 8): implicated via orthology, IEA based on PAX8 (Hsa), Pax8 (Mmu)
- egr1 (early growth response 1): marker via orthology, IEA based on Egr1 (Rno)
- inhbb (inhibin subunit beta B): marker via orthology, IEA based on Inhbb (Rno)
- runx2 (RUNX family transcription factor 2): implicated via orthology, IEA based on Runx2 (Mmu)
- foxe3 (forkhead box E3): implicated via orthology, IEA based on Foxe1 (Mmu)
- tg (thyroglobulin): implicated via orthology, IEA based on Tg (Mmu)
- tshr (thyroid stimulating hormone receptor): implicated via orthology, IEA based on Tshr (Mmu), Tshr (Rno)
- foxe1 (forkhead box E1): implicated via orthology, IEA based on Foxe1 (Mmu)
- atp5pd (ATP synthase peripheral stalk subunit d): marker via orthology, IEA based on Atp5pd (Rno)
- nefh (neurofilament heavy chain): implicated via orthology, IEA based on Nefh (Rno)
- slc5a5 (solute carrier family 5 member 5): implicated via orthology, IEA based on SLC5A5 (Hsa)
- duox2 (dual oxidase 2): implicated via orthology, IEA based on DUOX2 (Hsa), Duox2 (Mmu), duox (Dre)
- igf1 (insulin like growth factor 1): marker via orthology, IEA based on Igf1 (Rno)
- arpc5 (actin related protein 2/3 complex subunit 5): marker via orthology, IEA based on Arpc5 (Rno)
- fos (FBJ murine osteosarcoma viral oncogene homolog): marker via orthology, IEA based on Fos (Rno)
- trhr (thyrotropin releasing hormone receptor): implicated via orthology, IEA based on Trhr (Mmu)
- duox1 (dual oxidase 1): implicated via orthology, IEA based on DUOX2 (Hsa), Duox2 (Mmu), duox (Dre)

Further genes annotated to more specific terms (13):
- glis3 (GLIS family zinc finger 3)
- nkx2-5 (NK2 homeobox 5)
- ezh2 (enhancer of zeste 2 polycomb repressive complex 2 subunit)
- duoxa1 (dual oxidase maturation factor 1)
- thra (thyroid hormone receptor alpha)
- iyd (iodotyrosine deiodinase)
- irs4 (insulin receptor substrate 4)
- tbl1x (transducin beta like 1 X-linked)
- tshb (thyroid stimulating hormone beta)
- foxi1 (forkhead box I1)
- duoxa2 (dual oxidase maturation factor 2)
- slc26a4l (solute carrier family 26 member 4 like)
- slc26a4 (solute carrier family 26 member 4 gene 1)
